# mcl

Organism: Homo sapiens
Source: Harmonizome dataset GeneRIF Biological Term Annotations
Set type: biological term
Association: gene-biological term associations from literature-supported statements describing functions of genes
Measurement: association by literature curation

Genes (45):
ABCB1, AKT1, ARHGAP29, ATM, BAK1, BCL2L1, BMI1, CCND1, CD19, CD200, CD74, CD83, CDKN1B, CHUK, EZH2, FOXO3, H2AX, IGH, ITGAX, LOX, LOXL1, LOXL2, LOXL3, LOXL4, MCL1,
MIR16-1, MIR16-2, MIR17HG, MKI67, MMP1, MMP12, MMP2, MMP3, MTOR, MYC, PDE7B, PDGFA, PIK3CG, PTPRC, SOX11, SYK, TGFB1, TNFSF10, TNFSF9, TP53
